Organism: Homo sapiens
Source: DGIdb

Targets (5):
- FLT4 (fms related receptor tyrosine kinase 4): inhibitor; GuideToPharmacology
- MAPK10 (mitogen-activated protein kinase 10): inhibitor; GuideToPharmacology
- MAPK8 (mitogen-activated protein kinase 8): inhibitor; GuideToPharmacology
- MAPK9 (mitogen-activated protein kinase 9): inhibitor; GuideToPharmacology
- TNIK (TRAF2 and NCK interacting kinase): inhibitor; GuideToPharmacology

Compound: COMPOUND 25C [PMID: 36649216]
